Curated Gene Ontology annotations of one organism
Evidence codes: EXP inferred from experiment

tyrosinase activity (molecular function, GO:0004503)
- BTA51_03560 (Tyrosinase HcTyr2): enables, EXP PMID:39382070
- BTA51_09820 (Tyrosinase HcTyr1): enables, EXP PMID:39382070

Organism: Hahella sp. CCB-MM4
